# ITGB8

Organism: Homo sapiens
Source: miEAA, NPInter mature

microRNAs (37):
- hsa-miR-380-3p
- hsa-miR-146a-3p
- hsa-miR-603
- hsa-miR-4312
- hsa-miR-330-3p
- hsa-miR-548t-5p
- hsa-miR-4770
- hsa-miR-1267
- hsa-miR-2054
- hsa-miR-106b-3p
- hsa-miR-297
- hsa-miR-421
- hsa-miR-137-3p
- hsa-miR-1229-3p
- hsa-miR-302d-3p
- hsa-miR-500a-3p
- hsa-miR-145-3p
- hsa-miR-548o-3p
- hsa-miR-143-3p
- hsa-miR-573
- hsa-miR-139-3p
- hsa-miR-2909
- hsa-miR-543
- hsa-miR-6088
- hsa-miR-4280
- hsa-miR-21-3p
- hsa-miR-197-3p
- hsa-miR-372-3p
- hsa-miR-182-3p
- hsa-miR-2278
- hsa-miR-377-3p
- hsa-miR-183-3p
- hsa-miR-1915-3p
- hsa-miR-142-3p
- hsa-miR-186-3p
- hsa-miR-455-3p
- hsa-miR-5195-3p
